Organism: Danio rerio
Source: FishEnrichr library GO Biological Process 2018
Set type: genes annotated to a Gene Ontology biological process

Genes (21):
neurog1, fgfr1a, tnfrsf19, mib1, kif1b, ngfrb, hdac3, rtn4a, hmx3a, gria2a, lef1, yap1, kremen1, rtn4rl2a, canx, f11r.1, prnprs3, hmx2, cd9b, ildr1b, adarb1a

Gene list: posterior lateral line system development (GO:0048915)
